# gastric acid secretion

Organism: Homo sapiens
Source: Harmonizome dataset GO Biological Process Annotations 2015
Set type: biological process

The regulated release of gastric acid (hydrochloric acid) by parietal or oxyntic cells during digestion. (Gene Ontology, GO_0001696)

Genes (7):
CCKBR, CHRM5, GHRL, HRH2, NMU, SLC26A7, SLC9A4

Link: http://amigo.geneontology.org/amigo/term/GO:0001696
